Organism: Arabidopsis thaliana
Source: Gene Ontology annotations
Aspect: molecular function
Evidence codes: IBA biological aspect of ancestor; IDA direct assay; IEA electronic annotation; IMP mutant phenotype

Genes annotated directly (4):
- ENT4: enables, IDA PMID:15228386; IEA; IBA
- ENT6: enables, IDA PMID:15228386; IEA; IBA
- ENT7: enables, IDA PMID:15228386; IEA; IBA
- FUR1 (Major facilitator superfamily protein): enables, IMP PMID:17253988; IEA; IBA

Genes annotated directly: enables, IEA; IBA (4):
- AT1G02630
- AT3G09990
- AT4G05140
- ENT1 (equilibrative nucleotide transporter 1)

Further genes annotated to more specific terms (22):
PUP6, PUP2, PUP12, PUP7, ATPUP20, PUP15, AT4G18220, PUP11, PUP8, ATPUP13, PUP3, PUP16, PUP4, PUP18, PUP1, PUP17, PUP19, AT4G18205, PUP14, AT1G57980, PUP10, PUP5

GO term: nucleoside transmembrane transporter activity
Enables the transfer of a nucleoside, a nucleobase linked to either beta-D-ribofuranose (ribonucleoside) or 2-deoxy-beta-D-ribofuranose, (a deoxyribonucleotide) from one side of a membrane to the other.
Identifier: GO:0005337
Parent terms: is a nucleobase-containing compound transmembrane transporter activity; is a carbohydrate derivative transmembrane transporter activity
Child terms with annotated genes: purine nucleoside transmembrane transporter activity (23)
